# Pulmonary venoocclusive disease

Organism: Homo sapiens
Source: Orphanet rare diseases and associated genes

Associated genes (2):
- EIF2AK4 (eukaryotic translation initiation factor 2 alpha kinase 4): disease-causing germline mutation(s) (loss of function), PMID:24292273
- BMPR2 (bone morphogenetic protein receptor type 2): candidate gene tested, (not yet assessed) PMID:12446270 PMID:18626305

Identifier: ORPHA:31837
Parent terms: is a Pulmonary veno-occlusive disease and/or pulmonary capillary hemangiomatosis
